Regulator (lncRNA or gene): WDR86-AS1 (WDR86 antisense RNA 1)
Species: Homo sapiens
Database: LncTarD

Positively regulated targets (1):
- LITAF (lipopolysaccharide induced TNF factor): Pre-eclampsia, ceRNA(miR-10b-3p), inflammatory response(+);cell proliferation(+);cell migration(+); PMID 30552989
